Organism: Homo sapiens
Source: TFLink, small- and large-scale evidence (part 1 of 4)

Targets (14113):
A2M, A4GALT, AAAS, AACS, AAK1, AAMDC, AAMP, AANAT, AAR2, AARS1, AARS2, AARSD1, AASDH, AASS, ABAT, ABCA1, ABCA13, ABCA2, ABCA3, ABCA5, ABCA7, ABCB10, ABCB6, ABCB8, ABCB9,
ABCC10, ABCC12, ABCC3, ABCC4, ABCC5, ABCC8, ABCD1, ABCD2, ABCD3, ABCD4, ABCE1, ABCF2, ABCF3, ABCG1, ABCG2, ABCG4, ABCG8, ABHD1, ABHD10, ABHD11, ABHD12, ABHD12B, ABHD13, ABHD14A-ACY1, ABHD14B,
ABHD15, ABHD17A, ABHD17B, ABHD17C, ABHD18, ABHD2, ABHD3, ABHD4, ABHD6, ABI1, ABI2, ABI3, ABITRAM, ABL1, ABL2, ABLIM1, ABLIM2, ABLIM3, ABR, ABRACL, ABRAXAS2, ABT1, ABTB1, ABTB2, ABTB3,
ACAA1, ACAA2, ACACB, ACAD10, ACAD11, ACAD8, ACAD9, ACADL, ACADM, ACADS, ACADSB, ACADVL, ACAN, ACAP1, ACAP2, ACAP3, ACAT1, ACBD3, ACBD4, ACBD5, ACBD6, ACBD7, ACCS, ACD, ACE,
ACER1, ACER2, ACER3, ACHE, ACIN1, ACKR1, ACKR2, ACKR3, ACKR4, ACLY, ACO1, ACO2, ACOT11, ACOT13, ACOT4, ACOT6, ACOT8, ACOX1, ACOX2, ACOX3, ACOXL, ACP1, ACP2, ACP3, ACP4,
ACP5, ACP6, ACP7, ACRBP, ACSF2, ACSL1, ACSL3, ACSL4, ACSL6, ACSM1, ACSS2, ACTA1, ACTA2, ACTB, ACTC1, ACTG2, ACTL10, ACTL6A, ACTL6B, ACTL8, ACTMAP, ACTN1, ACTN2, ACTN3, ACTN4,
ACTR10, ACTR1A, ACTR1B, ACTR2, ACTR3, ACTR3B, ACTR3C, ACTR5, ACTR8, ACTRT3, ACVR1, ACVR1B, ACVR1C, ACVR2A, ACVR2B, ACVRL1, ACY1, ACY3, ACYP1, ACYP2, ADA, ADAD2, ADAM10, ADAM11, ADAM12,
ADAM15, ADAM17, ADAM19, ADAM20, ADAM22, ADAM23, ADAM28, ADAM29, ADAM30, ADAM33, ADAM7, ADAM8, ADAM9, ADAMTS1, ADAMTS10, ADAMTS14, ADAMTS15, ADAMTS16, ADAMTS17, ADAMTS18, ADAMTS19, ADAMTS2, ADAMTS20, ADAMTS3, ADAMTS4,
ADAMTS5, ADAMTS6, ADAMTS7, ADAMTS8, ADAMTS9, ADAMTSL1, ADAMTSL3, ADAMTSL4, ADAMTSL5, ADAP2, ADAR, ADARB1, ADARB2, ADAT1, ADAT2, ADAT3, ADCK1, ADCK2, ADCY1, ADCY2, ADCY3, ADCY4, ADCY5, ADCY6, ADCY7,
ADCY9, ADCYAP1, ADCYAP1R1, ADD1, ADD2, ADD3, ADGB, ADGRA1, ADGRA3, ADGRB1, ADGRB2, ADGRB3, ADGRD1, ADGRD2, ADGRE3, ADGRF1, ADGRF3, ADGRF5, ADGRG2, ADGRG3, ADGRG4, ADGRG5, ADGRG6, ADGRG7, ADGRL1,
ADGRL2, ADGRL3, ADGRL4, ADGRV1, ADH1B, ADH1C, ADH5, ADH7, ADHFE1, ADI1, ADIPOR1, ADIRF, ADISSP, ADK, ADM, ADM2, ADM5, ADNP, ADNP2, ADO, ADORA2A, ADORA2B, ADORA3, ADPRHL1, ADPRM,
ADPRS, ADRA1A, ADRA1D, ADRA2A, ADRA2B, ADRA2C, ADRB1, ADRB2, ADRM1, ADSL, ADSS1, ADSS2, AEBP1, AEBP2, AEN, AFAP1, AFAP1L1, AFAP1L2, AFDN, AFF1, AFF2, AFF3, AFF4, AFG1L, AFG2A,
AFG2B, AFG3L2, AFMID, AFTPH, AGA, AGAP1, AGAP2, AGAP3, AGBL1, AGBL2, AGBL3, AGBL4, AGFG1, AGFG2, AGK, AGL, AGMAT, AGO1, AGO2, AGO3, AGO4, AGPAT2, AGPAT3, AGPAT4, AGPAT5,
AGPS, AGR2, AGRN, AGT, AGTPBP1, AGTR1, AGTRAP, AHCTF1, AHCY, AHCYL1, AHCYL2, AHI1, AHNAK, AHNAK2, AHR, AHSA1, AHSA2P, AHSP, AIDA, AIF1L, AIFM1, AIFM2, AIFM3, AIG1, AIM2,
AIMP1, AIMP2, AIP, AIPL1, AIRE, AIRIM, AJAP1, AJM1, AJUBA, AK1, AK2, AK4, AK5, AK7, AK8, AK9, AKAIN1, AKAP1, AKAP10, AKAP11, AKAP13, AKAP3, AKAP4, AKAP5, AKAP6,
AKAP7, AKAP8, AKAP8L, AKAP9, AKIP1, AKIRIN1, AKIRIN2, AKNAD1, AKR1A1, AKR1B1, AKR1C4, AKR1D1, AKR1E2, AKR7A2, AKR7L, AKT1, AKT2, ALAD, ALAS1, ALB, ALCAM, ALDH16A1, ALDH18A1, ALDH1B1, ALDH1L2,
ALDH2, ALDH3A2, ALDH3B2, ALDH4A1, ALDH5A1, ALDH6A1, ALDH7A1, ALDH8A1, ALDH9A1, ALDOA, ALG1, ALG10, ALG10B, ALG11, ALG12, ALG14, ALG1L2, ALG2, ALG3, ALG5, ALG6, ALG8, ALG9, ALK, ALKAL1,
ALKAL2, ALKBH1, ALKBH2, ALKBH3, ALKBH4, ALKBH5, ALKBH6, ALKBH7, ALKBH8, ALMS1, ALOX12, ALOX12B, ALOX5AP, ALOXE3, ALPK1, ALPK3, ALPL, ALS2, ALS2CL, ALX1, ALX3, ALX4, ALYREF, AMACR, AMBP,
AMBRA1, AMD1, AMDHD1, AMDHD2, AMER1, AMFR, AMH, AMIGO1, AMIGO2, AMIGO3, AMMECR1L, AMN1, AMOT, AMOTL2, AMPD1, AMPD2, AMPD3, AMPH, AMZ1, AMZ2, ANAPC1, ANAPC10, ANAPC13, ANAPC15, ANAPC16,
ANAPC2, ANAPC4, ANAPC5, ANAPC7, ANG, ANGEL2, ANGPT4, ANGPTL1, ANGPTL2, ANGPTL4, ANGPTL6, ANGPTL8, ANHX, ANK1, ANK2, ANK3, ANKAR, ANKDD1A, ANKFY1, ANKH, ANKHD1, ANKHD1-EIF4EBP3, ANKIB1, ANKK1, ANKLE1,
ANKLE2, ANKMY1, ANKMY2, ANKRA2, ANKRD10, ANKRD11, ANKRD12, ANKRD13A, ANKRD13B, ANKRD13C, ANKRD13C-DT, ANKRD13D, ANKRD16, ANKRD17, ANKRD18A, ANKRD18B, ANKRD2, ANKRD22, ANKRD23, ANKRD24, ANKRD26, ANKRD27, ANKRD28, ANKRD29, ANKRD30A,
ANKRD31, ANKRD33, ANKRD33B, ANKRD34A, ANKRD34B, ANKRD35, ANKRD36, ANKRD36B, ANKRD36C, ANKRD37, ANKRD39, ANKRD40, ANKRD40CL, ANKRD42, ANKRD44, ANKRD45, ANKRD46, ANKRD49, ANKRD50, ANKRD52, ANKRD53, ANKRD54, ANKRD6, ANKRD60, ANKRD62,
ANKRD63, ANKRD7, ANKRD9, ANKS1A, ANKS1B, ANKS3, ANKS6, ANKUB1, ANKZF1, ANLN, ANO10, ANO2, ANO4, ANO5, ANO6, ANO7, ANO8, ANO9, ANOS1, ANP32A, ANP32B, ANP32E, ANTKMT, ANTXR1, ANTXR2,
ANTXRL, ANXA1, ANXA11, ANXA13, ANXA2R, ANXA4, ANXA5, ANXA6, ANXA7, AOAH, AOC2, AOPEP, AOX1, AP1AR, AP1G1, AP1M1, AP1M2, AP1S1, AP1S2, AP1S3, AP2A1, AP2A2, AP2B1, AP2M1, AP2S1,
AP3B1, AP3B2, AP3D1, AP3M1, AP3M2, AP3S1, AP4B1, AP4E1, AP4M1, AP4S1, AP5B1, AP5M1, AP5S1, AP5Z1, APAF1, APBA1, APBA2, APBA3, APBB1, APBB1IP, APBB2, APBB3, APC, APC2, APCDD1,
APCDD1L, APEH, APEX1, APEX2, APH1B, API5, APIP, APLF, APLN, APLP2, APMAP, APOA2, APOB, APOBEC2, APOBEC3B, APOBEC3C, APOBEC3D, APOBEC3F, APOBEC3H, APOBR, APOC2, APOC3, APOC4, APOD, APOE,
APOF, APOL3, APOL6, APOLD1, APOO, APOOL, APPBP2, APPL1, APPL2, APRT, APTX, AQP11, AQP3, AQP5, AQP6, AQP7, AQR, AR, ARAF, ARAP1, ARAP2, ARAP3, ARB2A, ARC, ARCN1,
AREG, AREL1, ARF1, ARF3, ARF5, ARF6, ARFGAP1, ARFGAP2, ARFGEF1, ARFGEF2, ARFGEF3, ARFIP1, ARFIP2, ARFRP1, ARG2, ARGLU1, ARHGAP1, ARHGAP10, ARHGAP12, ARHGAP17, ARHGAP18, ARHGAP19, ARHGAP20, ARHGAP21, ARHGAP22,
ARHGAP24, ARHGAP26, ARHGAP28, ARHGAP30, ARHGAP31, ARHGAP32, ARHGAP39, ARHGAP4, ARHGAP40, ARHGAP42, ARHGAP44, ARHGAP45, ARHGAP8, ARHGDIA, ARHGDIB, ARHGDIG, ARHGEF1, ARHGEF10L, ARHGEF11, ARHGEF12, ARHGEF16, ARHGEF17, ARHGEF18, ARHGEF28, ARHGEF3,
ARHGEF37, ARHGEF38, ARHGEF39, ARHGEF4, ARHGEF40, ARHGEF7, ARID1A, ARID1B, ARID2, ARID3A, ARID3B, ARID3C, ARID4A, ARID4B, ARID5A, ARID5B, ARIH1, ARIH2, ARIH2OS, ARK2C, ARK2N, ARL1, ARL10, ARL11, ARL13B,
ARL14, ARL14EP, ARL15, ARL16, ARL2, ARL2-SNX15, ARL2BP, ARL3, ARL4A, ARL4C, ARL4D, ARL5A, ARL5B, ARL5C, ARL6, ARL6IP1, ARL6IP4, ARL6IP5, ARL6IP6, ARL8A, ARL8B, ARLN, ARMC1, ARMC10, ARMC12,
ARMC2, ARMC3, ARMC5, ARMC6, ARMC7, ARMC8, ARMC9, ARMCX1, ARMCX2, ARMCX4, ARMCX5, ARMCX6, ARMH1, ARMH3, ARMH4, ARNT, ARNT2, ARPC1A, ARPC1B, ARPC2, ARPC3, ARPC4, ARPC4-TTLL3, ARPC5, ARPC5L,
ARPIN, ARPIN-AP3S2, ARPP19, ARRB1, ARRB2, ARRDC1, ARRDC2, ARRDC3, ARRDC4, ARSA, ARSD, ARSF, ARSG, ARSK, ARSL, ART3, ART4, ART5, ARV1, ARVCF, AS3MT, ASAH1, ASAP1, ASAP2, ASAP3,
ASB1, ASB13, ASB16, ASB18, ASB3, ASB4, ASB6, ASB7, ASB8, ASCC1, ASCC2, ASCC3, ASCL1, ASCL2, ASCL4, ASCL5, ASDURF, ASF1A, ASF1B, ASGR1, ASH1L, ASH2L, ASIC1, ASIC2, ASIC3,
ASL, ASNS, ASNSD1, ASPA, ASPG, ASPH, ASPHD1, ASPHD2, ASPM, ASPNAT, ASPSCR1, ASRGL1, ASS1, ASTL, ASTN2, ASXL1, ASXL2, ASXL3, ASZ1, ATAD2, ATAD2B, ATAD3A, ATAD3B, ATAD5, ATCAY,
ATE1, ATF1, ATF2, ATF4, ATF6, ATF7, ATF7-NPFF, ATF7IP, ATG10, ATG12, ATG13, ATG14, ATG16L1, ATG16L2, ATG2A, ATG2B, ATG3, ATG4A, ATG4B, ATG4C, ATG4D, ATG5, ATG7, ATG9A, ATIC,
ATL1, ATL2, ATL3, ATM, ATMIN, ATN1, ATOH1, ATOH8, ATOSB, ATP10D, ATP11A, ATP11B, ATP12A, ATP13A1, ATP13A2, ATP13A4, ATP1A1, ATP1A3, ATP1B1, ATP1B3, ATP2A1, ATP2A2, ATP2A3, ATP2B1, ATP2B2,
ATP2B3, ATP2B4, ATP2C1, ATP2C2, ATP4A, ATP4B, ATP5F1A, ATP5F1B, ATP5F1C, ATP5F1D, ATP5F1E, ATP5IF1, ATP5MC1, ATP5ME, ATP5MF, ATP5MF-PTCD1, ATP5MG, ATP5MJ, ATP5MK, ATP5PB, ATP5PD, ATP5PF, ATP5PO, ATP6AP1, ATP6AP1L,
ATP6AP2, ATP6V0A1, ATP6V0A2, ATP6V0B, ATP6V0C, ATP6V0D1, ATP6V0E1, ATP6V0E2, ATP6V1A, ATP6V1B2, ATP6V1C1, ATP6V1C2, ATP6V1D, ATP6V1E1, ATP6V1E2, ATP6V1F, ATP6V1G1, ATP6V1H, ATP7A, ATP7B, ATP8A1, ATP8A2, ATP8B1, ATP8B2, ATP8B3,
ATP8B4, ATP9A, ATPAF1, ATPAF2, ATPSCKMT, ATR, ATRAID, ATRIP, ATRN, ATRNL1, ATRX, ATXN1, ATXN10, ATXN1L, ATXN2, ATXN2L, ATXN3, ATXN7, ATXN7L1, ATXN7L2, ATXN7L3, ATXN7L3B, AUH, AUNIP, AUP1,
AURKA, AURKAIP1, AURKB, AURKC, AUTS2, AVEN, AVL9, AVP, AVPI1, AVPR1A, AVPR1B, AVPR2, AXDND1, AXIN1, AXIN2, AXL, AZI2, AZIN2, B3GALNT1, B3GALNT2, B3GALT2, B3GALT5, B3GALT6, B3GAT1, B3GAT2,
B3GAT3, B3GLCT, B3GNT2, B3GNT3, B3GNT4, B3GNT5, B3GNT7, B3GNT8, B3GNT9, B4GALNT1, B4GALNT3, B4GALNT4, B4GALT1, B4GALT3, B4GALT4, B4GALT5, B4GALT6, B4GALT7, B4GAT1, B9D1, B9D2, BAALC, BABAM1, BACE1, BACE2,
BACH2, BAD, BAG1, BAG2, BAG3, BAG4, BAG5, BAHCC1, BAIAP2, BAIAP2L1, BAIAP2L2, BAIAP3, BAK1, BAMBI, BANF1, BAP1, BAP18, BARD1, BARHL1, BARHL2, BARX2, BATF, BATF2, BATF3, BAX,
BAZ1B, BAZ2A, BBIP1, BBLN, BBOF1, BBOX1, BBS1, BBS10, BBS12, BBS2, BBS4, BBS7, BBS9, BBX, BCAM, BCAP29, BCAP31, BCAR3, BCAS1, BCAS2, BCAS3, BCAS4, BCAT2, BCCIP, BCDIN3D,
BCHE, BCKDHA, BCKDHB, BCKDK, BCL10, BCL11A, BCL11B, BCL2, BCL2A1, BCL2L1, BCL2L10, BCL2L11, BCL2L12, BCL2L13, BCL2L15, BCL2L2, BCL3, BCL6, BCL6B, BCL7B, BCL7C, BCL9, BCL9L, BCLAF1, BCO1,
BCOR, BCORL1, BDH2, BDKRB2, BDNF, BEAN1, BECN1, BECN2, BEGAIN, BEND2, BEND3, BEND5, BEND6, BEND7, BEST1, BEST2, BET1, BET1L, BEX1, BEX3, BEX4, BFSP1, BGLAP, BHLHA15, BHLHA9,
BHLHE22, BHLHE23, BHLHE40, BHLHE41, BHMT2, BICC1, BICD1, BICD2, BICDL1, BICDL2, BICRA, BICRAL, BIK, BIN1, BIN3, BIRC2, BIRC3, BIRC5, BIRC6, BIRC7, BIVM, BIVM-ERCC5, BKGD, BLACE, BLCAP,
BLM, BLMH, BLNK, BLOC1S1, BLOC1S2, BLOC1S3, BLOC1S4, BLOC1S5, BLOC1S5-TXNDC5, BLOC1S6, BLTP1, BLTP2, BLTP3A, BLTP3B, BLVRA, BLVRB, BLZF1, BMAL2, BMF, BMI1, BMP1, BMP2, BMP2K, BMP3, BMP6,
BMP7, BMP8A, BMP8B, BMPER, BMPR1A, BMPR1B, BMPR2, BMS1, BNC1, BNC2, BNIP1, BNIP2, BNIP3, BNIP3L, BNIPL, BOD1, BOD1L1, BOD1L2, BOK, BOLA1, BOLA3, BOLL, BOP1, BORA, BORCS5,
BORCS6, BORCS7, BORCS7-ASMT, BORCS8, BPGM, BPHL, BPI, BPIFB2, BPIFB3, BPNT2, BPTF, BRAF, BRAP, BRAT1, BRCA1, BRCA2, BRCC3, BRD1, BRD10, BRD3, BRD3OS, BRD4, BRD7, BRD8, BRD9,
BRDT, BRF1, BRF2, BRI3, BRI3BP, BRICD5, BRINP1, BRINP2, BRINP3, BRIP1, BRIX1, BRK1, BRME1, BRMS1, BRMS1L, BROX, BRPF1, BRPF3, BRSK1, BRSK2, BRWD3, BSCL2, BSDC1, BSG, BSN,
BSND, BSPRY, BST1, BST2, BSX, BTAF1, BTBD1, BTBD10, BTBD16, BTBD17, BTBD18, BTBD19, BTBD3, BTBD6, BTBD8, BTBD9, BTC, BTD, BTF3, BTF3L4, BTG1, BTG2, BTG4, BTK, BTLA,
BTN1A1, BTN2A1, BTN2A2, BTN3A2, BTN3A3, BTNL8, BTRC, BUB1, BUB1B, BUB3, BUD13, BUD23, BUD31, BYSL, BZW1, BZW2, C10orf105, C10orf143, C10orf53, C11orf16, C11orf21, C11orf24, C11orf65, C11orf68, C11orf71,
C11orf91, C11orf96, C11orf97, C11orf98, C12orf42, C12orf43, C12orf56, C12orf60, C13orf46, C14orf119, C14orf132, C14orf39, C14orf93, C15orf40, C15orf61, C15orf62, C16orf46, C16orf54, C16orf86, C16orf95, C17orf100, C17orf107, C17orf113, C17orf75, C18orf21,
C18orf32, C18orf54, C18orf63, C19orf12, C19orf25, C19orf33, C19orf38, C19orf44, C19orf47, C19orf48P, C19orf67, C19orf73, C19orf81, C1GALT1, C1GALT1C1, C1GALT1C1L, C1orf105, C1orf116, C1orf146, C1orf159, C1orf174, C1orf21, C1orf210, C1orf232, C1orf50,
C1orf52, C1orf53, C1orf56, C1orf74, C1orf87, C1orf94, C1QA, C1QB, C1QC, C1QL1, C1QL2, C1QL3, C1QL4, C1QTNF1, C1QTNF12, C1QTNF2, C1QTNF5, C1QTNF6, C1QTNF8, C1QTNF9, C1QTNF9B, C1R, C1RL, C1S, C20orf141,
C20orf202, C20orf204, C20orf96, C21orf58, C21orf91, C22orf15, C22orf23, C22orf31, C22orf46P, C2CD2, C2CD2L, C2CD3, C2CD4B, C2CD4C, C2CD4D, C2CD5, C2orf15, C2orf42, C2orf68, C2orf69, C2orf72, C2orf76, C2orf81, C2orf92, C3,
C3AR1, C3orf18, C3orf36, C3orf38, C3orf49, C3orf52, C3orf62, C3orf70, C3orf80, C3orf85, C3orf86P, C4BPA, C4orf33, C4orf36, C4orf46, C4orf50, C4orf51, C5, C5AR2, C5orf15, C5orf22, C5orf24, C5orf34, C5orf47, C5orf52,
C5orf63, C5orf67, C6orf120, C6orf132, C6orf141, C6orf163, C6orf52, C6orf58, C6orf62, C7orf25, C7orf57, C8G, C8orf33, C8orf34, C8orf44, C8orf48, C8orf58, C8orf74, C8orf76, C8orf82, C8orf88, C8orf89, C9, C9orf152, C9orf153,
C9orf40, C9orf43, C9orf50, C9orf72, C9orf78, C9orf85, CA11, CA12, CA13, CA14, CA2, CA3, CA4, CA6, CA7, CA8, CA9, CAAP1, CAB39, CAB39L, CABCOCO1, CABLES2, CABP1, CABP2, CABP4,
CABP7, CABYR, CACFD1, CACHD1, CACNA1A, CACNA1B, CACNA1E, CACNA1F, CACNA1G, CACNA1H, CACNA1S, CACNA2D1, CACNA2D2, CACNA2D3, CACNA2D4, CACNB1, CACNB2, CACNG1, CACNG2, CACNG4, CACNG5, CACNG6, CACNG7, CACNG8, CACTIN,
CACUL1, CACYBP, CAD, CADM1, CADM2, CADM3, CADM4, CADPS, CADPS2, CAGE1, CALB1, CALB2, CALCA, CALCB, CALCOCO1, CALCOCO2, CALCR, CALCRL, CALHM1, CALHM2, CALHM3, CALHM6, CALM1, CALM2, CALM3,
CALML4, CALML5, CALN1, CALR, CALR3, CALU, CALY, CAMK1, CAMK1D, CAMK2D, CAMK2G, CAMK2N1, CAMK2N2, CAMKK1, CAMKK2, CAMKMT, CAMLG, CAMP, CAMSAP1, CAMSAP2, CAMSAP3, CAMTA1, CAMTA2, CAND1, CAND2,
CANT1, CANX, CAP1, CAPG, CAPN1, CAPN10, CAPN11, CAPN12, CAPN14, CAPN2, CAPN3, CAPN5, CAPN7, CAPNS1, CAPRIN1, CAPRIN2, CAPS, CAPS2, CAPSL, CAPZA1, CAPZA2, CAPZB, CARD10, CARD11, CARD14,
CARD19, CARD6, CARD8, CARD9, CARF, CARHSP1, CARINH, CARM1, CARMIL1, CARMIL2, CARMIL3, CARNMT1, CARNS1, CARS2, CASC3, CASD1, CASK, CASKIN1, CASKIN2, CASP10, CASP14, CASP2, CASP3, CASP5, CASP6,
CASP7, CASP8, CASP9, CASR, CASS4, CASTOR1, CASTOR2, CASTOR3P, CASZ1, CAT, CATSPER1, CATSPERD, CATSPERE, CATSPERG, CATSPERQ, CATSPERT, CATSPERZ, CAV1, CAVIN1, CAVIN2, CAVIN3, CBARP, CBFA2T2, CBFA2T3, CBFB,
CBL, CBLB, CBLC, CBLL1, CBLN1, CBLN3, CBLN4, CBR1, CBR3, CBR4, CBX1, CBX2, CBX3, CBX4, CBX5, CBX6, CBX7, CBX8, CBY1, CBY3, CC2D1A, CC2D1B, CC2D2A, CC2D2B, CCAR1,
CCAR2, CCBE1, CCDC102A, CCDC102B, CCDC106, CCDC107, CCDC110, CCDC116, CCDC117, CCDC12, CCDC120, CCDC121, CCDC122, CCDC124, CCDC126, CCDC127, CCDC13, CCDC134, CCDC136, CCDC137, CCDC138, CCDC14, CCDC140, CCDC141, CCDC142,
CCDC144NL, CCDC146, CCDC148, CCDC15, CCDC150, CCDC154, CCDC157, CCDC158, CCDC159, CCDC160, CCDC163, CCDC167, CCDC169, CCDC170, CCDC171, CCDC174, CCDC175, CCDC18, CCDC180, CCDC184, CCDC185, CCDC186, CCDC187, CCDC191, CCDC194,
CCDC198, CCDC22, CCDC24, CCDC25, CCDC28A, CCDC28A-AS1, CCDC28B, CCDC3, CCDC30, CCDC32, CCDC33, CCDC38, CCDC40, CCDC42, CCDC43, CCDC50, CCDC51, CCDC57, CCDC59, CCDC6, CCDC60, CCDC61, CCDC62, CCDC63, CCDC66,
CCDC68, CCDC69, CCDC7, CCDC71, CCDC71L, CCDC77, CCDC78, CCDC8, CCDC81, CCDC82, CCDC83, CCDC85A, CCDC85B, CCDC85C, CCDC86, CCDC87, CCDC88A, CCDC88B, CCDC88C, CCDC89, CCDC90B, CCDC91, CCDC92, CCDC93, CCDC97,
CCDC9B, CCER1, CCER2, CCKAR, CCKBR, CCL1, CCL11, CCL17, CCL19, CCL2, CCL20, CCL22, CCL25, CCL27, CCM2, CCN1, CCN2, CCN3, CCN4, CCN5, CCNA1, CCNA2, CCNB1, CCNB1IP1, CCNB2,
CCNB3, CCNC, CCND1, CCND2, CCND3, CCNDBP1, CCNE1, CCNE2, CCNF, CCNG1, CCNG2, CCNH, CCNI, CCNI2, CCNJ, CCNJL, CCNK, CCNL2, CCNO, CCNP, CCNQ, CCNT1, CCNT2, CCNYL1, CCP110,
CCPG1, CCR1, CCR10, CCR2, CCR4, CCR5, CCR7, CCR8, CCRL2, CCS, CCSAP, CCSER1, CCSER2, CCT2, CCT3, CCT4, CCT5, CCT6A, CCT6B, CCT7, CCT8, CCZ1, CCZ1B, CD101, CD109,
CD14, CD151, CD163, CD164, CD164L2, CD177, CD180, CD19, CD1D, CD1E, CD2, CD200R1, CD200R1L, CD207, CD22, CD226, CD24, CD244, CD247, CD248, CD27, CD274, CD276, CD28, CD2AP,
CD2BP2, CD300A, CD300C, CD300H, CD300LB, CD300LD, CD300LF, CD300LG, CD302, CD320, CD33, CD37, CD38, CD3D, CD3E, CD3G, CD4, CD40, CD40LG, CD44, CD46, CD47, CD48, CD5, CD52,
CD53, CD55, CD58, CD59, CD6, CD63, CD68, CD69, CD7, CD70, CD72, CD74, CD79A, CD79B, CD80, CD81, CD84, CD86, CD8A, CD8B2, CD9, CD93, CD99L2, CDADC1, CDAN1,
CDC123, CDC14A, CDC14B, CDC16, CDC20, CDC20B, CDC23, CDC25A, CDC25B, CDC25C, CDC26, CDC27, CDC34, CDC37, CDC37L1, CDC40, CDC42, CDC42BPA, CDC42BPB, CDC42BPG, CDC42EP1, CDC42EP2, CDC42EP4, CDC42SE1, CDC45,
CDC50A, CDC5L, CDC6, CDC7, CDC73, CDCA2, CDCA3, CDCA4, CDCA5, CDCA7, CDCA7L, CDCA8, CDCP1, CDH1, CDH10, CDH15, CDH17, CDH2, CDH20, CDH22, CDH23, CDH24, CDH26, CDH4, CDH5,
CDH6, CDHR1, CDHR2, CDHR3, CDIN1, CDIP1, CDIPT, CDK1, CDK11A, CDK11B, CDK12, CDK13, CDK14, CDK16, CDK17, CDK18, CDK19, CDK2, CDK20, CDK2AP1, CDK2AP2, CDK3, CDK4, CDK5, CDK5R1,
CDK5R2, CDK5RAP1, CDK5RAP2, CDK6, CDK8, CDK9, CDKAL1, CDKL1, CDKL2, CDKL3, CDKL5, CDKN1A, CDKN1B, CDKN2A, CDKN2AIP, CDKN2B, CDKN2C, CDKN2D, CDKN3, CDNF, CDO1, CDPF1, CDR2, CDR2L, CDS1,
CDS2, CDT1, CDV3, CDX1, CDYL2, CEACAM16, CEACAM18, CEACAM5, CEACAM7, CEACAM8, CEBPA, CEBPB, CEBPD, CEBPE, CEBPG, CEBPZ, CEBPZOS, CECR2, CEL, CELA1, CELF1, CELF3, CELF4, CELF5, CELF6,
CELSR1, CELSR2, CELSR3, CEMIP, CEMIP2, CEMP1, CENATAC, CEND1, CENPA, CENPB, CENPBD1P, CENPC, CENPE, CENPF, CENPH, CENPI, CENPK, CENPL, CENPM, CENPN, CENPO, CENPP, CENPQ, CENPS, CENPS-CORT,
CENPU, CENPV, CENPW, CENPX, CEP104, CEP112, CEP120, CEP126, CEP128, CEP131, CEP135, CEP15, CEP152, CEP162, CEP164, CEP170B, CEP19, CEP192, CEP250, CEP290, CEP295, CEP350, CEP41, CEP43, CEP44,
CEP55, CEP57, CEP57L1, CEP63, CEP68, CEP70, CEP76, CEP78, CEP83, CEP85, CEP85L, CEP89, CEP95, CEP97, CEPT1, CERCAM, CERK, CERS2, CERS5, CERS6, CERT1, CES2, CES3, CETN1, CETN2,
CETN3, CETP, CFAP100, CFAP141, CFAP157, CFAP184, CFAP20, CFAP206, CFAP20DC, CFAP210, CFAP221, CFAP251, CFAP276, CFAP298, CFAP298-TCP10L, CFAP299, CFAP300, CFAP36, CFAP410, CFAP418, CFAP43, CFAP44, CFAP45, CFAP46, CFAP52,
CFAP53, CFAP54, CFAP57, CFAP58, CFAP61, CFAP65, CFAP68, CFAP69, CFAP70, CFAP74, CFAP77, CFAP90, CFAP91, CFAP92, CFAP96, CFAP97, CFAP97D1, CFAP97D2, CFAP99, CFDP1, CFH, CFL2, CFP, CGAS, CGB1,
CGB2, CGGBP1, CGN, CGREF1, CGRRF1, CH25H, CHAC1, CHAC2, CHAD, CHAF1A, CHAF1B, CHAMP1, CHAT, CHCHD1, CHCHD2, CHCHD3, CHCHD4, CHCHD5, CHCHD6, CHCHD7, CHCT1, CHD1, CHD1L, CHD2, CHD4,
CHD5, CHD6, CHD7, CHD8, CHD9, CHDH, CHEK2, CHERP, CHFR, CHGB, CHI3L1, CHIC2, CHIT1, CHKA, CHKB-CPT1B, CHLSN, CHM, CHML, CHMP1A, CHMP1B, CHMP2A, CHMP2B, CHMP3, CHMP4A, CHMP4B,
CHMP4C, CHMP5, CHMP6, CHMP7, CHN1, CHN2, CHORDC1, CHP1, CHP2, CHPF, CHPF2, CHPT1, CHRAC1, CHRD, CHRDL1, CHRDL2, CHRM1, CHRM3, CHRM4, CHRM5, CHRNA1, CHRNA3, CHRNA5, CHRNA6, CHRNB1,
CHRNB2, CHRND, CHRNE, CHST1, CHST10, CHST12, CHST13, CHST14, CHST15, CHST2, CHST3, CHST5, CHST6, CHST7, CHST8, CHST9, CHSY1, CHSY3, CHTF18, CHTF8, CHTOP, CHUK, CHURC1, CHURC1-FNTB, CIAO1,
CIAO2A, CIAO2B, CIAO3, CIAPIN1, CIART, CIB1, CIB2, CIB3, CIBAR2, CIC, CIDEA, CIDEB, CIDEC, CILK1, CILP, CILP2, CIMAP1D, CIMAP2, CIMAP3, CIMIP1, CIMIP2B, CIMIP2C, CIMIP4, CIMIP5, CINP,
CIP2A, CIPC, CIRBP, CIRSR, CISD1, CISD2, CISH, CIT, CITED1, CITED2, CITED4, CIZ1, CKAP2, CKAP2L, CKAP5, CKB, CKLF, CKLF-CMTM1, CKM, CKS1B, CKS2, CLASP1, CLASP2, CLASRP, CLBA1,
CLCA1, CLCC1, CLCF1, CLCN2, CLCN3, CLCN4, CLCN5, CLCN6, CLCNKA, CLDN1, CLDN11, CLDN12, CLDN15, CLDN16, CLDN19, CLDN23, CLDN25, CLDN3, CLDN5, CLDN6, CLDN8, CLDND1, CLEC10A, CLEC11A, CLEC12A,
CLEC12B, CLEC14A, CLEC16A, CLEC1A, CLEC1B, CLEC20A, CLEC2B, CLEC2L, CLEC4A, CLEC4C, CLEC4D, CLEC4E, CLEC4G, CLEC7A, CLEC9A, CLECL1, CLGN, CLHC1, CLIC3, CLIC4, CLIC6, CLINT1, CLIP1, CLIP2, CLK1,
CLK3, CLMB, CLMN, CLMP, CLN3, CLN6, CLNK, CLNS1A, CLOCK, CLP1, CLPB, CLPP, CLPS, CLPSL2, CLPTM1, CLPX, CLSPN, CLSTN1, CLSTN2, CLTA, CLTB, CLTC, CLTCL1, CLU, CLUH,
CLUL1, CLXN, CLYBL, CMAS, CMBL, CMC1, CMC4, CMIP, CMKLR1, CMKLR2, CMPK1, CMPK2, CMSS1, CMTM1, CMTM2, CMTM3, CMTM4, CMTM7, CMTM8, CMTR1, CMTR2, CMYA5, CNBD1, CNBD2, CNBP,
CNDP2, CNGA1, CNGA4, CNGB1, CNIH1, CNIH2, CNIH3, CNIH4, CNKSR1, CNKSR3, CNMD, CNN1, CNN2, CNN3, CNNM2, CNNM3, CNNM4, CNOT1, CNOT10, CNOT11, CNOT12, CNOT2, CNOT4, CNOT6, CNOT6L,
CNOT7, CNOT8, CNOT9, CNP, CNPPD1, CNPY1, CNPY2, CNPY3, CNPY4, CNR1, CNR2, CNRIP1, CNST, CNTD1, CNTFR, CNTLN, CNTN1, CNTN2, CNTN4, CNTN5, CNTN6, CNTNAP2, CNTNAP5, CNTRL, CNTROB,
COA1, COA3, COA4, COA5, COA6, COA7, COA8, COBL, COCH, COG1, COG2, COG3, COG4, COG5, COG6, COG7, COG8, COIL, COL11A1, COL12A1, COL13A1, COL14A1, COL16A1, COL17A1, COL18A1,
COL19A1, COL20A1, COL22A1, COL23A1, COL24A1, COL25A1, COL27A1, COL28A1, COL2A1, COL4A1, COL4A2, COL4A3, COL4A4, COL5A1, COL5A3, COL6A1, COL6A2, COL7A1, COL8A1, COL8A2, COL9A1, COL9A3, COLEC11, COLEC12, COLGALT1,
COLGALT2, COMMD1, COMMD10, COMMD2, COMMD3, COMMD3-BMI1, COMMD4, COMMD6, COMMD7, COMMD8, COMMD9, COMT, COMTD1, COP1, COPA, COPB1, COPB2, COPE, COPG1, COPG2, COPRS, COPS2, COPS3, COPS5, COPS6,
COPS7A, COPS7B, COPS8, COPZ1, COPZ2, COQ10A, COQ10B, COQ2, COQ3, COQ4, COQ5, COQ6, COQ7, COQ8A, COQ8B, COQ9, CORIN, CORO1B, CORO1C, CORO2A, CORO2B, CORO6, COTL1, COX10, COX11,
COX14, COX15, COX16, COX17, COX18, COX19, COX20, COX4I2, COX5A, COX5B, COX6A1, COX6B1, COX6B2, COX6C, COX7A1, COX7A2L, COX7B, COX7C, COX8A, COXFA4, COXFA4L2, COXFA4L3, CP, CPA3, CPA4,
CPA6, CPAMD8, CPAP, CPB1, CPB2, CPD, CPE, CPEB2, CPEB3, CPEB4, CPED1, CPLANE1, CPLANE2, CPLX1, CPM, CPN2, CPNE1, CPNE2, CPNE3, CPNE5, CPNE7, CPNE9, CPOX, CPPED1, CPQ,
CPS1, CPSF1, CPSF2, CPSF3, CPSF4, CPSF4L, CPSF6, CPSF7, CPT1C, CPTP, CPVL, CPXM1, CPZ, CR1, CR1L, CR2, CRABP1, CRABP2, CRACD, CRACDL, CRACR2B, CRADD, CRAMP1, CRAT, CRB2,
CRBN, CREB1, CREB3, CREB3L2, CREB3L3, CREB3L4, CREBBP, CREBL2, CREBRF, CREBZF, CREG1, CREG2, CRELD1, CRELD2, CREM, CRIP3, CRIPAK, CRIPT, CRISP2, CRISP3, CRISPLD1, CRISPLD2, CRK, CRKL, CRLF3,
CRLS1, CRMP1, CRNKL1, CROCC2, CROT, CRPPA, CRTAC1, CRTAM, CRTAP, CRTC1, CRTC2, CRTC3, CRY1, CRY2, CRYAB, CRYBA2, CRYBA4, CRYBB1, CRYBB2, CRYBG1, CRYBG2, CRYBG3, CRYGA, CRYGB, CRYGD,
CRYGN, CRYL1, CRYZ, CRYZL1, CS, CSAD, CSDE1, CSE1L, CSF1R, CSF2, CSF2RB, CSF3, CSF3R, CSGALNACT1, CSGALNACT2, CSK, CSKMT, CSMD3, CSNK1A1, CSNK1A1L, CSNK1D, CSNK1E, CSNK1G1, CSNK1G2, CSNK1G3,
CSNK2A1, CSNK2A2, CSPG4, CSPG5, CSPP1, CSRNP2, CSRP2, CST6, CST7, CST8, CST9, CSTA, CSTB, CSTF1, CSTF2, CSTF2T, CSTPP1, CT62, CTBP2, CTBS, CTC1, CTCF, CTDNEP1, CTDSP1, CTDSP2,
CTDSPL, CTDSPL2, CTH, CTHRC1, CTIF, CTNNA1, CTNNA3, CTNNAL1, CTNNBIP1, CTNNBL1, CTNND1, CTNND2, CTNS, CTPS1, CTR9, CTRB1, CTRB2, CTSA, CTSC, CTSD, CTSF, CTSG, CTSH, CTSV, CTSW,
CTSZ, CTTN, CTTNBP2NL, CTU1, CTU2, CTXN1, CTXN2, CTXND1, CUEDC1, CUEDC2, CUL1, CUL2, CUL3, CUL4A, CUL5, CUL7, CUL9, CUX1, CUX2, CUZD1, CWC15, CWC22, CWC27, CWF19L1, CWF19L2,
CWH43, CXCL1, CXCL12, CXCL14, CXCL16, CXCL2, CXCL3, CXCL5, CXCL6, CXCL8, CXCR1, CXCR3, CXCR4, CXCR5, CXCR6, CXorf38, CXorf58, CXorf65, CXXC1, CXXC4, CXXC5, CYB561, CYB561A3, CYB561D1, CYB561D2,
CYB5A, CYB5B, CYB5D1, CYB5D2, CYB5R1, CYB5R2, CYB5R3, CYB5R4, CYB5R5, CYBA, CYBC1, CYBRD1, CYC1, CYCS, CYFIP2, CYGB, CYLD, CYP11A1, CYP1A1, CYP1A2, CYP20A1, CYP24A1, CYP26A1, CYP26B1, CYP26C1,
CYP27A1, CYP27B1, CYP27C1, CYP2E1, CYP2J2, CYP2R1, CYP2S1, CYP2U1, CYP2W1, CYP39A1, CYP3A43, CYP46A1, CYP4B1, CYP4F11, CYP4F2, CYP4F22, CYP4F3, CYP4V2, CYP51A1, CYP7B1, CYREN, CYRIA, CYS1, CYSLTR1, CYSLTR2,
CYSRT1, CYSTM1, CYTH1, CYTH2, CYTH3, CYTIP, CYTL1, CYYR1, CZIB, D2HGDH, DAAM1, DAAM2, DAB1, DAB2IP, DACH1, DACH2, DACT2, DACT3, DAD1, DAGLA, DAGLB, DALRD3, DAND5, DAO, DAOA,
DAP, DAPK2, DAPK3, DAPL1, DAPP1, DARS1, DARS2, DAZAP1, DAZAP2, DBF4, DBF4B, DBH, DBI, DBNDD1, DBNDD2, DBNL, DBP, DBR1, DBT, DBX2, DCAF1, DCAF10, DCAF11, DCAF12L1, DCAF12L2,
DCAF13, DCAF15, DCAF16, DCAF17, DCAF4, DCAF4L1, DCAF4L2, DCAF5, DCAF6, DCAF7, DCAF8, DCAKD, DCBLD1, DCBLD2, DCDC2, DCDC2B, DCDC2C, DCHS1, DCLK1, DCLK2, DCLK3, DCLRE1A, DCLRE1B, DCLRE1C, DCP1A,
DCP1B, DCP2, DCPH1, DCPS, DCST2, DCSTAMP, DCT, DCTD, DCTN1, DCTN2, DCTN3, DCTN4, DCTN5, DCTN6, DCTPP1, DCUN1D2, DCUN1D3, DCUN1D4, DCUN1D5, DCXR, DDA1, DDB2, DDHD1, DDHD2, DDI2,
DDIAS, DDIT3, DDIT4, DDN, DDO, DDOST, DDRGK1, DDX10, DDX11, DDX18, DDX19A, DDX19B, DDX20, DDX21, DDX23, DDX25, DDX27, DDX28, DDX31, DDX39A, DDX3X, DDX4, DDX41, DDX42, DDX43,
DDX46, DDX47, DDX49, DDX50, DDX51, DDX54, DDX55, DDX59, DDX6, DDX60, DECR1, DECR2, DEDD, DEDD2, DEF6, DEFA4, DEFB112, DEFB113, DEFB119, DEFB121, DEFB132, DEGS1, DEK, DELE1, DEMA1,
DENND10, DENND1A, DENND1B, DENND2A, DENND2B, DENND2C, DENND2D, DENND3, DENND4A, DENND4B, DENND4C, DENND5A, DENND5B, DENND6A, DENND6B, DENR, DEPDC1, DEPDC1B, DEPDC4, DEPDC5, DEPDC7, DEPP1, DEPTOR, DERA, DERL1,
DERL2, DERPC, DES, DESI1, DESI2, DET1, DEXI, DFFA, DFFB, DGAT1, DGAT2L6, DGCR2, DGCR6L, DGCR8, DGKA, DGKD, DGKE, DGKG, DGKH, DGKI, DGKK, DGKQ, DGKZ, DGLUCY, DGUOK,
DHCR24, DHCR7, DHDDS, DHDH, DHFR, DHFR2, DHODH, DHPS, DHRS1, DHRS12, DHRS13, DHRS3, DHRS4, DHRS9, DHTKD1, DHX15, DHX29, DHX30, DHX32, DHX33, DHX34, DHX35, DHX36, DHX37, DHX38,
DHX40, DHX57, DHX58, DHX8, DHX9, DIABLO, DIAPH1, DIAPH2, DIAPH3, DICER1, DIDO1, DIMT1, DIO1, DIO3, DIP2A, DIP2B, DIP2C, DIP2C-AS1, DIPK1A, DIPK1B, DIPK2A, DIPK2B, DIRAS1, DIRAS2, DIRC1,
DIS3, DIS3L, DIS3L2, DISC1, DISP2, DISP3, DIXDC1, DKC1, DKK1, DKKL1, DLAT, DLD, DLEC1, DLEU1, DLEU7, DLG1, DLG2, DLG4, DLGAP1, DLGAP3, DLGAP4, DLGAP5, DLL3, DLL4, DLST,
DLX1, DLX2, DLX3, DLX4, DLX5, DLX6, DMAC2L, DMAP1, DMBT1, DMC1, DMGDH, DMKN, DMRT1, DMRT2, DMRT3, DMRTA1, DMRTA2, DMRTB1, DMRTC2, DMTF1, DMTN, DMWD, DMXL1, DMXL2, DNA2,
DNAAF1, DNAAF10, DNAAF11, DNAAF19, DNAAF2, DNAAF3, DNAAF4, DNAAF5, DNAAF6, DNAAF8, DNAAF9, DNAH10, DNAH11, DNAH17, DNAH2, DNAH3, DNAH5, DNAH6, DNAH7, DNAH8, DNAH9, DNAI1, DNAI2, DNAI3, DNAI4,
DNAI7, DNAJA1, DNAJA2, DNAJA4, DNAJB1, DNAJB11, DNAJB12, DNAJB14, DNAJB2, DNAJB4, DNAJB5, DNAJB8, DNAJB9, DNAJC1, DNAJC10, DNAJC11, DNAJC12, DNAJC13, DNAJC14, DNAJC16, DNAJC17, DNAJC19, DNAJC2, DNAJC21, DNAJC22,
DNAJC24, DNAJC25, DNAJC25-GNG10, DNAJC27, DNAJC3, DNAJC30, DNAJC4, DNAJC5, DNAJC5B, DNAJC5G, DNAJC8, DNAL1, DNAL4, DNASE1, DNASE1L1, DNASE1L2, DNASE1L3, DNASE2, DND1, DNER, DNLZ, DNM1, DNM1L, DNM2, DNM3,
DNMBP, DNMT1, DNMT3A, DNMT3B, DNMT3L, DNPEP, DNPH1, DNTT, DNTTIP1, DOC2A, DOCK1, DOCK10, DOCK11, DOCK2, DOCK3, DOCK4, DOCK5, DOCK6, DOCK7, DOCK8, DOCK9, DOHH, DOK1, DOK2, DOK5,
DOK6, DOK7, DOLK, DOLPP1, DONSON, DOP1A, DOP1B, DORIP1, DOT1L, DPAGT1, DPCD, DPEP1, DPEP2, DPF1, DPF2, DPF3, DPH1, DPH2, DPH3, DPH5, DPH6, DPH7, DPM1, DPM2, DPM3,
DPP3, DPP4, DPP6, DPP8, DPP9, DPPA2, DPPA5, DPY19L2, DPY19L3, DPY19L4, DPY30, DPYD, DPYSL2, DPYSL3, DPYSL4, DPYSL5, DR1, DRAM1, DRAM2, DRAP1, DRAXIN, DRC1, DRC10, DRC11, DRC11L,
DRC12, DRC2, DRC3, DRC4, DRC5, DRC7, DRC8, DRC9, DRD1, DRD5, DRG1, DRG2, DRGX, DROSHA, DSC1, DSC2, DSC3, DSCAM, DSCAML1, DSCC1, DSE, DSG2, DSN1, DSP, DST,
DSTN, DSTYK, DTD1, DTD2, DTHD1, DTL, DTNA, DTNB, DTNBP1, DTWD1, DTWD2, DTX1, DTX3L, DTX4, DTYMK, DUOX1, DUOXA1, DUOXA2, DUS1L, DUS3L, DUSP1, DUSP10, DUSP11, DUSP12, DUSP15,
DUSP16, DUSP18, DUSP19, DUSP2, DUSP22, DUSP23, DUSP28, DUSP29, DUSP3, DUSP4, DUSP5, DUSP6, DUSP7, DUSP9, DUT, DVL1, DVL2, DVL3, DYDC1, DYNC1H1, DYNC1I1, DYNC1I2, DYNC1LI1, DYNC1LI2, DYNC2H1,
DYNC2I1, DYNC2I2, DYNC2LI1, DYNLL1, DYNLL2, DYNLRB1, DYNLRB2, DYNLT1, DYNLT2B, DYNLT3, DYNLT4, DYNLT5, DYRK1B, DYRK2, DYRK3, DYRK4, DYSF, DZANK1, DZIP1L, DZIP3, E2F1, E2F2, E2F3, E2F4, E2F5,
E2F6, E2F7, E2F8, E4F1, EAF1, EAF2, EAPP, EARS2, EBAG9, EBF1, EBF2, EBF3, EBF4, EBI3, EBLN1, EBNA1BP2, EBPL, ECE1, ECE2, ECEL1, ECH1, ECHDC1, ECHDC2, ECHDC3, ECHS1,
ECI2, ECM1, ECM2, ECSCR, ECSIT, ECT2, ECT2L, EDA, EDARADD, EDC3, EDC4, EDDM13, EDEM1, EDEM2, EDEM3, EDF1, EDIL3, EDN1, EDN2, EDN3, EDRF1, EEA1, EED, EEF1A1, EEF1A2,
EEF1AKMT1, EEF1AKMT2, EEF1AKMT3, EEF1AKMT4, EEF1AKMT4-ECE2, EEF1B2, EEF1E1, EEF1E1-BLOC1S5, EEF1G, EEF2, EEF2K, EEF2KMT, EEFSEC, EEIG1, EEIG2, EEPD1, EFCAB11, EFCAB12, EFCAB14, EFCAB6, EFCAB7, EFCAB9, EFCC1, EFEMP2, EFHB

Transcription factor: KCNH2 (potassium voltage-gated channel subfamily H member 2)
